Uveal melanoma
Homo sapiens, Enrichr library Jensen DISEASES

Set type: genes associated with a disease
Resource: http://diseases.jensenlab.org/

Genes (14):
- PALM2AKAP2 (PALM2 and AKAP2 fusion)
- UQCC1 (ubiquinol-cytochrome c reductase complex assembly factor 1)
- NDUFA12 (NADH:ubiquinone oxidoreductase subunit A12)
- EIF1B (eukaryotic translation initiation factor 1B)
- PMEL (premelanosome protein)
- MLANA (melan-A)
- MIA (MIA SH3 domain containing)
- PAUPAR (PAX6 upstream antisense RNA)
- PLCB4 (phospholipase C beta 4)
- HSA-MIR-1238-3P
- TYR (tyrosinase)
- PRNT (prion locus lncRNA, testis expressed)
- RIC8A (RIC8 guanine nucleotide exchange factor A)
- EIF1AX (eukaryotic translation initiation factor 1A X-linked)
